LRATD2 (Homo sapiens): relations recorded in MSigDB transcription factor motif sets

LRATD2 has its expression controlled by CEBPA; CEBPD; CUX1; DDIT3; EGR1; EGR4; ELK1; ESR1; IRF2; IRF7; LMO2; PAX4; STAT1; STAT2; STAT5A; STAT6; TCF3; ZEB1.